Organism: Homo sapiens
Source: ChEA3 tissue library, lung
Content: genes co-expressed with the factor in samples of this tissue

Co-expressed genes (300):
SIGLEC29P, OR4A11P, WI2-2118C23.2, RP11-401G5.1, MTND6P1, RPP40P1, AC006335.10, CTD-2336O2.4, OR4U1P, IGLVI-38, AC009947.2, CHMP1AP1, RP11-598G2.1, CTD-2020P22.1, FGFR3P1, RP11-205M3.1, UBE2DNL, CTC-360J11.5, KRTAP6-2, AC068287.1, RP11-274E7.1, RP4-630C24.1, RP11-512G4.1, RP11-378N18.1, RP11-654F3.1,
CXorf51A, PIP5K1P2, DKKL1P1, OR4A7P, RP11-362M19.1, AP000362.1, RP11-745K9.2, FAM8A3P, RP11-339D20.1, RP11-313I2.10, NANOGP10, OR6T1, AC114755.3, RP11-1325J9.1, OR52Z1, ASS1P9, RP11-2G1.3, RP11-31H15.2, OR7E103P, RPS20P25, SURF6P1, MTND2P17, CTA-298G8.2, RP11-471G13.2, GS1-388B5.5,
OR5M10, RP11-378I6.2, MTND1P14, AC006499.5, CRYGD, OR6M3P, PGAM4P2, RP5-884C9.3, PPP1R2P5, RPL7AP61, NDUFA5P6, RP11-726G23.12, CDY11P, OR4X2, CR848007.5, COX6CP15, SPACA1, OR5AS1, LRRC34P1, RP11-798K23.3, RP11-1137G4.4, OR4Q2, ZNF736P6Y, GSTA11P, RP11-432M8.19,
RP11-485B17.5, RP11-178H8.3, OR9H1, POTEB2, CTC-311G1.1, CTD-2619J13.1, RP11-536C10.13, OR10H4, OR7E104P, OR7A1P, PCNAP3, RP11-1149M3.2, RP4-552O12.1, ASS1P4, RP13-565O16.2, SDR42E1P4, FAM166AP2, OR13G1, RP4-743O11.1, OR52I2, AF146191.8, FCN2, RP1-59B16.1, CNOT4P1, GAPDHP53,
RP11-147B8.4, VN1R40P, RP11-1081L13.3, LL22NC03-30E12.13, SDAD1P4, PDCL3P1, AC023128.2, AHCYP4, RP1-241P17.7, USP17L16P, OR51F5P, OR5J7P, RP11-267C16.2, RP11-248J23.7, OR2A15P, RP11-453N3.1, CTA-440B3.1, RPL12P45, ESRRAP1, OR2Q1P, RP11-501M7.1, RP11-760D2.4, RP11-639F1.2, RP11-560A7.1, MTCYBP11,
RP11-440J4.2, RP6-186E3.1, OR2V2, OR4C46, ASB17, MTND4LP12, RP11-313I2.7, RP11-96J19.4, MED15P1, AMYP1, GUSBP10, CAPNS1P1, RP11-57B24.2, RP6-22P16.1, AC093899.3, FECHP1, RP11-125A15.3, ARHGAP42P2, RP11-87O11.1, NPAP1P7, MTND3P9, MARK2P15, DYNLL1P5, AC127383.1, RP11-160H12.3,
RP6-60B16.1, RBMXL2, RP11-30M20.1, OR13C7, CTC-523E23.9, OR5BD1P, RP13-644M16.5, PFN1P9, PABPC1P13, RP11-440D17.6, CCER1, PABPC1P9, RP11-652G5.1, KRTAP9-9, CTD-3145H4.1, RP11-497K15.1, AQP12A, ENTR1P1, IFNA6, RP11-702L6.1, RP11-158O16.1, FAM231A, RP11-761B3.1, TUBAP1, RP11-112L18.1,
MAN1A2P1, LAMTOR5P1, OR52A4P, SPATA31F3, AC012362.3, RPL18P11, ANP32D, SLC16A1P1, BMP6P1, RP11-597A11.3, TTLL8, VN1R104P, FAM8A2P, IGKV2-26, CTD-3116E22.6, ILF2P2, IFNA5, RP11-108F13.2, BSNDP2, SDHDP6, RP11-618I10.2, AKR1B1P2, H2AC2P, MTCO1P48, CIR1P2,
NF1P6, CCNG1P1, OR5B2, CTC-311G1.2, RP11-466G12.3, MTND5P6, AP000593.5, REG3A, ATP6V1G1P4, OR2AT4, CTD-3187F8.7, ZNF705B, SLC25A6P6, RP11-359P18.1, AC004899.3, RP11-586E1.1, TET1P1, BDP1P, AC010731.4, TBX10, AC073264.6, MTCO3P42, OR5G3, MTND4P17, HTR1E,
BMP10, KLF18, RP11-509P12.1, OR4K2, RP11-1060J15.3, RP11-457I16.4, ACTR3BP5, IGKV2D-26, NPM1P38, SPATA31F1, TMEM235, CEBPE, PSMC1P7, RP11-361M4.1, GXYLT1P2, RP3-428A13.1, TPPP2, FAM90A11, RP11-493G17.4, ZNF519P3, EDDM3B, IQCJ, WEE2, RP11-312A15.3, AC090453.1,
SGO1P2, PGBP, OR10G3, THRAP3P1, DPPA3P1, OR10J2P, RPL30P12, RP11-56P9.5, HNRNPCL1, U51561.1, RP11-172C16.4, CA5AP1, RP11-478C6.5, CELA3A, SLC2A13P1, RP11-325E5.4, OR7G2, CTD-2345M20.2, KRT90P, RP11-174F8.1, RP11-193H5.8, IFNL4, CTD-2336O2.2, RP11-453D16.2, TRBV8-2,
TPT1P5, MTCO3P38, BNIP3P5, VN1R38P, MTND1P6, RP11-38O14.5, TFDP3, KLF17P1, RP11-579D7.8, RP11-864J10.2, AC016907.2, ADAM20P2, RP11-1021O19.2, RAC1P7, PPP1R8P1, WDR95P, TRIM60P17, RP11-81M19.1, RPL12P15, RP11-167P22.5, RPL15P21, MTND2P21, CTB-162E12.1, KRT35, LARP4P

Transcription factor: SRY (sex determining region Y)
